serotonin binding
Xenopus laevis, Gene Ontology annotations

Binding to serotonin (5-hydroxytryptamine), a monoamine neurotransmitter occurring in the peripheral and central nervous systems, also having hormonal properties.

Identifier: GO:0051378
Synonyms: 5-hydroxytryptamine binding
Parent terms: is a cation binding; is a amine binding; is a heterocyclic compound binding
Aspect: molecular function
Evidence codes: IEA electronic annotation

Genes annotated directly: enables, IEA (4):
- htr1e.L (5-hydroxytryptamine (serotonin) receptor 1E, G protein-coupled L homeolog)
- htr1e.S (5-hydroxytryptamine (serotonin) receptor 1E, G protein-coupled S homeolog)
- htr1f.L (5-hydroxytryptamine (serotonin) receptor 1F, G protein-coupled L homeolog)
- htr1f.S (5-hydroxytryptamine (serotonin) receptor 1F, G protein-coupled S homeolog)
